COP9 signalosome
Mus musculus, Gene Ontology annotations

A protein complex that catalyzes the deneddylation of proteins, including the cullin component of SCF ubiquitin E3 ligase; deneddylation increases the activity of cullin family ubiquitin ligases. The signalosome is involved in many regulatory process, including some which control development, in many species; also regulates photomorphogenesis in plants; in many species its subunits are highly similar to those of the proteasome.

Identifier: GO:0008180
Synonyms: COP9 complex; CSN
Parent terms: is a nuclear protein-containing complex
Aspect: cellular component
Evidence codes: IBA biological aspect of ancestor; IDA direct assay; IEA electronic annotation; ISO sequence orthology; ISS sequence or structural similarity

Genes annotated directly (19):
- Cops2 (COP9 signalosome subunit 2): part of, IDA PMID:9707402; ISS; IBA; ISO
- Cops3 (COP9 signalosome subunit 3): part of, IDA PMID:9707402; IBA; IEA; ISO
- Cops4 (COP9 signalosome subunit 4): part of, IDA PMID:9707402; IBA; IEA; ISO
- Cops5 (COP9 signalosome subunit 5): part of, IDA PMID:9707402; IBA; IEA; ISO
- Cops6 (COP9 signalosome subunit 6): part of, IDA PMID:9707402; IEA; IBA; ISO
- Cops7a (COP9 signalosome subunit 7A): part of, IEA; IBA; ISO
- Cops7b (COP9 signalosome subunit 7B): part of, IEA; IBA; ISO
- Cops8 (COP9 signalosome subunit 8): part of, IDA PMID:9707402; IEA; IBA; ISO
- Cops9 (COP9 signalosome subunit 9): colocalizes with, ISO | part of, ISS; ISO
- Dock7 (dedicator of cytokinesis 7): colocalizes with, ISO
- Gps1 (G protein pathway suppressor 1): part of, IDA PMID:9707402; IBA; IEA; ISO
- Grap (GRB2-related adaptor protein): part of, IBA
- Grb2 (growth factor receptor bound protein 2): part of, IDA PMID:22561606; IBA; IEA; ISO
- Hspa1a (heat shock protein family A (Hsp70) member 1A): colocalizes with, ISO
- Lat (linker for activation of T cells): part of, IDA PMID:22561606
- Plcg1 (phospholipase C, gamma 1): part of, ISO
- Sla (src-like adaptor): part of, IBA
- Tespa1 (thymocyte expressed, positive selection associated 1): part of, ISS; IEA; ISO
- Themis (thymocyte selection associated): part of, IDA PMID:22561606

Genes annotated directly: colocalizes with, IEA; ISO (14):
Amot Amotl1 Basp1 Dcaf1 Dynll1 Epb41l2 Flot1 Hsp90ab1 Hspa1l Hspa5 Myh9 Nckipsd Tmod1 Wdr6
